Organism: Homo sapiens
Source: DSigDB
Evidence: text mining of abstracts

Genes named with it (6):
- ATP8A2 (ATPase phospholipid transporting 8A2): PMID 21862423, 24435797, 21315360, 21454602, 21696159, 22907786
- TAF8 (TATA-box binding protein associated factor 8): PMID 21233421, 23630267, 21477595, 21983970, 22304682, 22616982
- SLC25A1 (solute carrier family 25 member 1): PMID 21315360, 21454602, 23702198, 23416111, 23747922
- MTG1 (mitochondrial ribosome associated GTPase 1): PMID 22074260, 24435797, 21315360, 21454602, 22907786, 21070810
- KLK8 (kallikrein related peptidase 8): PMID 20427701, 23773454, 21736641, 20799866, 20399911, 20399911
- SAMHD1 (SAM and HD domain containing deoxynucleoside triphosphate triphosphohydrolase 1): PMID 24141705, 23364794, 22056990, 24217394, 24828500, 23858451

Compound: dGTP
